PMC8668154-NIHMS1759313-supplement-4.xlsx-FASTED H3K9bhb Only ISC up-Unnamed 1
Homo sapiens, Enrichr library Rummagene signatures

Study: PMC8668154
Set type: gene sets mined from supplementary tables of open-access papers
Resource: https://rummagene.com/

Labelled up (32):
ALDOC, ANKS6, CPEB3, DNM1, FKBP5, FUT1, GADD45B, GAS6, HERPUD1, HFE, HIF3A, KCTD14, KLF15, LRP1, NCALD, NR1H4, PDE3A, PEX12, PHYHD1, PMM1, RAPGEFL1, RHBDF1, RHOB, RORC, SLC25A28,
SLC25A33, TMEM117, TSC22D3, TST, ZFTRAF1, ZNF467, ZNF512B
